# PMC6721501 F1

Organism: Homo sapiens
Source: Enrichr library PFOCR Pathways 2023
Set type: genes read from a pathway figure of a published paper
Resource: https://pfocr.wikipathways.org/

Genes (9):
- DHH (desert hedgehog signaling molecule)
- GLI1 (GLI family zinc finger 1)
- GLI2 (GLI family zinc finger 2)
- GLI3 (GLI family zinc finger 3)
- GSK3B (glycogen synthase kinase 3 beta)
- IHH (Indian hedgehog signaling molecule)
- SHH (sonic hedgehog signaling molecule)
- SMO (smoothened, frizzled class receptor)
- SUFU (SUFU negative regulator of hedgehog signaling)

Study: PMC6721501
